Disease: Hereditary gingival fibromatosis
Species: Homo sapiens
Database: Orphanet rare diseases and associated genes
Description: Hereditary gingival fibromatosis (HGF) is a rare benign, slowly progressive, non-inflammatory fibrous hyperplasia of the maxillary and mandibular gingivae that generally occurs with the eruption of the permanent (or more rarely the primary) dentition or even at birth. It presents as a localized or generalized, smooth or nodular overgrowth of the gingival tissues of varying severity. It can be isolated, with autosomal dominant inheritance, or as part of a syndrome.
Identifier: ORPHA:2024
Parent terms: is a Rare genetic odontal or periodontal disorder; is a Genetic malformation syndrome with odontal and/or periodontal component; is a Rare odontal or periodontal disorder

Associated genes (3):
- REST (RE1 silencing transcription factor): disease-causing germline mutation(s), PMID:28686854
- GINGF2 (gingival fibromatosis, hereditary, 2): candidate gene tested, (not yet assessed) PMID:11386754
- SOS1 (SOS Ras/Rac guanine nucleotide exchange factor 1): disease-causing germline mutation(s), PMID:11868160
